Heart Decompensation
Homo sapiens, DisGeNET, curated associations

UMLS: C1961112
Class: Pathologic Function

Associated genes (110):
- ACACA (acetyl-CoA carboxylase alpha): score 0.30; CTD; 1 papers
- ACADS (acyl-CoA dehydrogenase short chain): score 0.30; CTD; 1 papers
- ACLY (ATP citrate lyase): score 0.30; CTD; 1 papers
- ADRA2C (adrenoceptor alpha 2C): score 0.30; CTD; 1 papers
- ADRB1 (adrenoceptor beta 1): score 0.30; CTD; 5 papers
- ADRB3 (adrenoceptor beta 3): score 0.30; CTD; 2 papers
- GRK2 (G protein-coupled receptor kinase 2): score 0.30; CTD; 1 papers
- AGT (angiotensinogen): score 0.30; CTD; 3 papers
- AGTR1 (angiotensin II receptor type 1): score 0.30; CTD; 3 papers
- ALB (albumin): score 0.30; CTD; 1 papers
- APCS (amyloid P component, serum): score 0.30; CTD; 1 papers
- APOC1 (apolipoprotein C1): score 0.30; CTD; 1 papers
- ATP1A3 (ATPase Na+/K+ transporting subunit alpha 3): score 0.30; CTD; 1 papers
- ATP2A1 (ATPase sarcoplasmic/endoplasmic reticulum Ca2+ transporting 1): score 0.30; CTD; 1 papers
- ATP2A2 (ATPase sarcoplasmic/endoplasmic reticulum Ca2+ transporting 2): score 0.30; CTD; 1 papers
- AVP (arginine vasopressin): score 0.30; CTD; 1 papers
- AVPR2 (arginine vasopressin receptor 2): score 0.30; CTD; 1 papers
- CAT (catalase): score 0.30; CTD; 1 papers
- CIDEA (cell death inducing DFFA like effector a): score 0.30; CTD; 1 papers
- CRP (C-reactive protein): score 0.30; CTD; 1 papers
- CS (citrate synthase): score 0.30; CTD; 1 papers
- CSF2 (colony stimulating factor 2): score 0.30; CTD; 1 papers
- CSF3 (colony stimulating factor 3): score 0.30; CTD; 1 papers
- CCN2 (cellular communication network factor 2): score 0.30; CTD; 1 papers
- CYBB (cytochrome b-245 beta chain): score 0.30; CTD; 1 papers
- ACE (angiotensin I converting enzyme): score 0.30; CTD; 1 papers
- CFD (complement factor D): score 0.30; CTD; 1 papers
- EDN1 (endothelin 1): score 0.30; CTD; 7 papers
- EDNRA (endothelin receptor type A): score 0.30; CTD; 1 papers
- EDNRB (endothelin receptor type B): score 0.30; CTD; 1 papers
- EPHX2 (epoxide hydrolase 2): score 0.30; CTD; 1 papers
- FASN (fatty acid synthase): score 0.30; CTD; 1 papers
- GATM (glycine amidinotransferase): score 0.30; CTD; 1 papers
- GCG (glucagon): score 0.30; CTD; 1 papers
- MSTN (myostatin): score 0.30; CTD; 1 papers
- GPX4 (glutathione peroxidase 4): score 0.30; CTD; 1 papers
- CXCL2 (C-X-C motif chemokine ligand 2): score 0.30; CTD; 1 papers
- GSK3B (glycogen synthase kinase 3 beta): score 0.30; CTD; 1 papers
- NRG1 (neuregulin 1): score 0.30; CTD; 1 papers
- HIF1A (hypoxia inducible factor 1 subunit alpha): score 0.30; CTD; 1 papers
- HMOX1 (heme oxygenase 1): score 0.30; CTD; 1 papers
- HSPB1 (heat shock protein family B (small) member 1): score 0.30; CTD; 1 papers
- HTR2B (5-hydroxytryptamine receptor 2B): score 0.30; CTD; 1 papers
- IFNG (interferon gamma): score 0.30; CTD; 2 papers
- IL1B (interleukin 1 beta): score 0.30; CTD; 1 papers
- IL6 (interleukin 6): score 0.30; CTD; 2 papers
- CXCL8 (C-X-C motif chemokine ligand 8): score 0.30; CTD; 1 papers
- INS (insulin): score 0.30; CTD; 1 papers
- ITGB1 (integrin subunit beta 1): score 0.30; CTD; 1 papers
- NR3C2 (nuclear receptor subfamily 3 group C member 2): score 0.30; CTD; 2 papers
- NFE2L2 (NFE2 like bZIP transcription factor 2): score 0.30; CTD; 1 papers
- NOS2 (nitric oxide synthase 2): score 0.30; CTD; 1 papers
- NOS3 (nitric oxide synthase 3): score 0.30; CTD; 2 papers
- NPPA (natriuretic peptide A): score 0.30; CTD; 4 papers
- NPPB (natriuretic peptide B): score 0.30; CTD; 13 papers
- NPR1 (natriuretic peptide receptor 1): score 0.30; CTD; 1 papers
- OLR1 (oxidized low density lipoprotein receptor 1): score 0.30; CTD; 1 papers
- PEBP1 (phosphatidylethanolamine binding protein 1): score 0.30; CTD; 1 papers
- SERPINE1 (serpin family E member 1): score 0.30; CTD; 1 papers
- PCK1 (phosphoenolpyruvate carboxykinase 1): score 0.30; CTD; 1 papers
- PDGFRA (platelet derived growth factor receptor alpha): score 0.30; CTD; 1 papers
- PDPK1 (3-phosphoinositide dependent protein kinase 1): score 0.30; CTD; 1 papers
- PIK3CG (phosphatidylinositol-4,5-bisphosphate 3-kinase catalytic subunit gamma): score 0.30; CTD; 1 papers
- PLAT (plasminogen activator, tissue type): score 0.30; CTD; 1 papers
- POMC (proopiomelanocortin): score 0.30; CTD; 2 papers
- PON1 (paraoxonase 1): score 0.30; CTD; 1 papers
- PPARG (peroxisome proliferator activated receptor gamma): score 0.30; CTD; 1 papers
- PPP1R1A (protein phosphatase 1 regulatory inhibitor subunit 1A): score 0.30; CTD; 1 papers
- PRKAR2B (protein kinase cAMP-dependent type II regulatory subunit beta): score 0.30; CTD; 1 papers
- MAP2K7 (mitogen-activated protein kinase kinase 7): score 0.30; CTD; 1 papers
- PRL (prolactin): score 0.30; CTD; 1 papers
- PTH (parathyroid hormone): score 0.30; CTD; 1 papers
- PTGS1 (prostaglandin-endoperoxide synthase 1): score 0.30; CTD; 1 papers
- PTGS2 (prostaglandin-endoperoxide synthase 2): score 0.30; CTD; 1 papers
- RAC1 (Rac family small GTPase 1): score 0.30; CTD; 1 papers
- RBP4 (retinol binding protein 4): score 0.30; CTD; 1 papers
- REN (renin): score 0.30; CTD; 3 papers
- CCL2 (C-C motif chemokine ligand 2): score 0.30; CTD; 1 papers
- SLC9A1 (solute carrier family 9 member A1): score 0.30; CTD; 1 papers
- SOD1 (superoxide dismutase 1): score 0.30; CTD; 1 papers
- SOD2 (superoxide dismutase 2): score 0.30; CTD; 5 papers
- SOD3 (superoxide dismutase 3): score 0.30; CTD; 1 papers
- SOX4 (SRY-box transcription factor 4): score 0.30; CTD; 1 papers
- TLR2 (toll like receptor 2): score 0.30; CTD; 1 papers
- TNF (tumor necrosis factor): score 0.30; CTD; 5 papers
- TNFRSF1A (TNF receptor superfamily member 1A): score 0.30; CTD; 1 papers
- TNNT2 (troponin T2, cardiac type): score 0.30; CTD; 2 papers
- UCP1 (uncoupling protein 1): score 0.30; CTD; 1 papers
- VEGFA (vascular endothelial growth factor A): score 0.30; CTD; 2 papers
- VWF (von Willebrand factor): score 0.30; CTD; 1 papers
- XDH (xanthine dehydrogenase): score 0.30; CTD; 1 papers
- NRIP1 (nuclear receptor interacting protein 1): score 0.30; CTD; 1 papers
- ADIPOQ (adiponectin, C1Q and collagen domain containing): score 0.30; CTD; 2 papers
- HAND2 (heart and neural crest derivatives expressed 2): score 0.30; CTD; 1 papers
- ROCK2 (Rho associated coiled-coil containing protein kinase 2): score 0.30; CTD; 1 papers
- GDF15 (growth differentiation factor 15): score 0.30; CTD; 1 papers
- FBLN5 (fibulin 5): score 0.30; CTD; 1 papers
- PPARGC1A (PPARG coactivator 1 alpha): score 0.30; CTD; 2 papers
- DSTN (destrin, actin depolymerizing factor): score 0.30; CTD; 1 papers
- SIRT1 (sirtuin 1): score 0.30; CTD; 1 papers
- BAMBI (BMP and activin membrane bound inhibitor): score 0.30; CTD; 1 papers
- NOX1 (NADPH oxidase 1): score 0.30; CTD; 1 papers
- NOX4 (NADPH oxidase 4): score 0.30; CTD; 1 papers
- GHRL (ghrelin and obestatin prepropeptide): score 0.30; CTD; 1 papers
- RETN (resistin): score 0.30; CTD; 1 papers
- TBX20 (T-box transcription factor 20): score 0.30; CTD; 1 papers
- ELOVL6 (ELOVL fatty acid elongase 6): score 0.30; CTD; 1 papers
- FIP1L1 (factor interacting with PAPOLA and CPSF1): score 0.30; CTD; 1 papers
- KAT8 (lysine acetyltransferase 8): score 0.30; CTD; 1 papers
- UCN2 (urocortin 2): score 0.30; CTD; 1 papers
